# negative regulation of signal transduction

Organism: Mus musculus
Source: Gene Ontology annotations
Aspect: biological process
Further genes annotated only to more specific terms: 1483
Evidence codes: IBA biological aspect of ancestor; IDA direct assay; IEA electronic annotation; IGI genetic interaction; IMP mutant phenotype; ISO sequence orthology; ISS sequence or structural similarity; NAS non-traceable author statement; TAS traceable author statement

Any process that stops, prevents, or reduces the frequency, rate or extent of signal transduction.

Genes annotated directly (13):
- Socs3 (suppressor of cytokine signaling 3): acts upstream of or within, IGI with Lif (negatively regulates signal transduction) PMID:15358627
- Mpig6b (megakaryocyte and platelet inhibitory receptor G6b): involved in, ISS; IEA; ISO
- Socs5 (suppressor of cytokine signaling 5): involved in, NAS PMID:12242343
- Vhl (von Hippel-Lindau tumor suppressor): involved in, ISO
- Treml1 (triggering receptor expressed on myeloid cells-like 1): acts upstream of or within, TAS PMID:12393607
- Socs2 (suppressor of cytokine signaling 2): involved in, ISO
- Cav1 (caveolin 1, caveolae protein): acts upstream of or within, IDA PMID:9685399
- Hhip (Hedgehog-interacting protein): involved in, ISS; IEA; ISO
- Kif26a (kinesin family member 26A): involved in, IMP PMID:19914172
- Mocs2 (molybdenum cofactor synthesis 2): involved in, ISO
- Ubash3b (ubiquitin associated and SH3 domain containing, B): acts upstream of or within, IMP (occurs in osteoclast; negatively regulates signal transduction) PMID:23149425 | involved in, IBA
- Inpp5d (inositol polyphosphate-5-phosphatase D): acts upstream of or within, IMP PMID:10704460; IMP PMID:12161749; IMP PMID:9620849 | involved in, IBA
- Ggnbp2 (gametogenetin binding protein 2): involved in, IBA

Genes annotated directly: involved in, IEA (20):
Arrb1, Arrb2, Cd22, Ddit4, Ddit4l, Dusp3, Isl1, Lrrk2, Nfkbil1, Nol3, Ovol2, Ovol3, Rb1, Rgs12, Rps6kb2, Sigirr, Traip, Trp53, Trp63, Trp73

Genes annotated directly: involved in, IEA; ISO (5):
- Brap (BRCA1 associated protein)
- Nlrp12 (NLR family, pyrin domain containing 12)
- Mbip (MAP3K12 binding inhibitory protein 1)
- Erbb3 (erb-b2 receptor tyrosine kinase 3)
- Acvr1 (activin A receptor, type 1)

Identifier: GO:0009968
Synonyms: down regulation of signal transduction; down-regulation of signal transduction; downregulation of signal transduction
Parent terms: is a regulation of signal transduction; is a negative regulation of cell communication; is a negative regulation of signaling; is a negative regulation of response to stimulus
Regulates: negatively regulates signal transduction
Child terms with annotated genes: negative regulation of cytokine-mediated signaling pathway (91); negative regulation of platelet-derived growth factor receptor signaling pathway (15); negative regulation of receptor guanylyl cyclase signaling pathway (6); negative adaptation of signaling pathway (28); termination of signal transduction (4); negative regulation of Wnt signaling pathway (173); negative regulation of vascular endothelial growth factor receptor signaling pathway (12); negative regulation of brain-derived neurotrophic factor receptor signaling pathway (1); negative regulation of lipopolysaccharide-mediated signaling pathway (11); negative regulation of toll-like receptor signaling pathway (28); negative regulation of toll-like receptor 2 signaling pathway (6); negative regulation of toll-like receptor 4 signaling pathway (12); negative regulation of toll-like receptor 5 signaling pathway (1); negative regulation of fibroblast growth factor receptor signaling pathway (17); negative regulation of insulin-like growth factor receptor signaling pathway (9); negative regulation of G protein-coupled receptor signaling pathway (90); negative regulation of Notch signaling pathway (41); negative regulation of Toll signaling pathway (3); negative regulation of smoothened signaling pathway (45); negative regulation of insulin receptor signaling pathway (53); negative regulation of antigen receptor-mediated signaling pathway (48); negative regulation of neurotrophin TRK receptor signaling pathway (5); negative regulation of cytokine activity (1); negative regulation of growth hormone receptor signaling pathway (7); negative regulation of transmembrane receptor protein serine/threonine kinase signaling pathway (161); negative regulation of GDF15-GFRAL signaling pathway (1); negative regulation of corticotropin-releasing hormone receptor activity (1); extracellular negative regulation of signal transduction (1); negative regulation of glutamate receptor signaling pathway (2); negative regulation of vascular endothelial growth factor signaling pathway (13); negative regulation of signal transduction in absence of ligand (32); negative regulation of ERBB signaling pathway (37); negative regulation of Fas signaling pathway (2); negative regulation of hepatocyte growth factor receptor signaling pathway (1); negative regulation of intracellular signal transduction (832); negative regulation of receptor signaling pathway via STAT (32); negative regulation of Fc-gamma receptor signaling pathway involved in phagocytosis (1); negative regulation of CD40 signaling pathway (2); negative regulation of integrin-mediated signaling pathway (4); negative regulation of apoptotic signaling pathway (253)
